# diterpenoid biosynthetic process

Organism: Homo sapiens
Source: Harmonizome dataset GO Biological Process Annotations 2015
Set type: biological process

The chemical reactions and pathways resulting in the formation of diterpenoid compounds, terpenoids with four isoprene units. (Gene Ontology, GO_0016102)

Genes (7):
- BCO1 (beta-carotene oxygenase 1)
- CYP1A1 (cytochrome P450 family 1 subfamily A member 1)
- ALDH8A1 (aldehyde dehydrogenase 8 family member A1)
- ALDH1A2 (aldehyde dehydrogenase 1 family member A2)
- ALDH1A3 (aldehyde dehydrogenase 1 family member A3)
- DHRS9 (dehydrogenase/reductase 9)
- RDH10 (retinol dehydrogenase 10)

Link: http://amigo.geneontology.org/amigo/term/GO:0016102
